THAP7 (Homo sapiens): relations recorded in curated interaction databases

THAP7 interacts with ANKRD28 (IntAct/BioGRID) [PMID 32296183]; APP (BioGRID) [PMID 21832049]; ASH1L (IntAct/BioGRID) [PMID 26186194, 28514442, 33961781]; ASPM (BioGRID) [PMID 26186194]; C12orf57 (BioGRID) [PMID 33961781]; C7orf50 (BioGRID) [PMID 26186194]; CALR (IntAct) [PMID 32814053]; CCDC136 (BioGRID) [PMID 32296183]; CCDC85B (IntAct/BioGRID/HPRD) [PMID 16189514]; CCNDBP1 (IntAct/BioGRID) [PMID 25416956, 31515488]; CDC37 (IntAct/BioGRID) [PMID 32296183]; CDH1 (IntAct) [PMID 32814053]; CDK5R1 (IntAct) [PMID 32814053]; CEBPZ (IntAct/BioGRID) [PMID 26186194, 28514442, 33961781]; CYSRT1 (IntAct/BioGRID) [PMID 32296183]; DDX24 (BioGRID) [PMID 26186194]; DESI2 (IntAct/BioGRID) [PMID 32296183]; DLST (IntAct) [PMID 32814053]; DVL3 (IntAct/BioGRID) [PMID 32296183]; EBNA1BP2 (BioGRID) [PMID 26186194]; EFEMP2 (IntAct/BioGRID) [PMID 32296183]; EHMT2 (IntAct/BioGRID/HPRD) [PMID 16189514]; EXOC1 (IntAct/BioGRID) [PMID 26186194, 28514442, 33961781]; FBXO11 (IntAct/BioGRID) [PMID 26186194, 28514442, 33961781]; FBXO7 (BioGRID) [PMID 27503909].
THAP7 interacts with FHL3 (IntAct/BioGRID) [PMID 32296183]; FNDC3A (IntAct/BioGRID) [PMID 30021884]; FSD2 (IntAct/BioGRID) [PMID 32296183]; GABARAPL1 (IntAct/BioGRID) [PMID 32296183]; GNAI1 (BioGRID) [PMID 21988832]; GOLGA2 (IntAct/BioGRID) [PMID 25416956, 31515488]; GOLGA6L9 (IntAct/BioGRID) [PMID 32296183]; H1-1 (BioGRID) [PMID 33961781]; H2AC11 (BioGRID) [PMID 26186194]; H2AC13 (BioGRID) [PMID 26186194]; H2AC15 (BioGRID) [PMID 26186194]; H2AC16 (BioGRID) [PMID 26186194]; H2AC17 (BioGRID) [PMID 26186194]; H3C1 (BioGRID) [PMID 15561719]; H3C10 (BioGRID) [PMID 15561719]; H3C11 (BioGRID) [PMID 15561719]; H3C12 (BioGRID) [PMID 15561719]; H3C2 (BioGRID) [PMID 15561719]; H3C3 (BioGRID) [PMID 15561719]; H3C4 (BioGRID) [PMID 15561719]; H3C6 (BioGRID) [PMID 15561719]; H3C7 (BioGRID) [PMID 15561719]; H3C8 (BioGRID) [PMID 15561719]; H4C1 (BioGRID) [PMID 15561719]; H4C11 (BioGRID) [PMID 15561719].
THAP7 interacts with H4C12 (BioGRID) [PMID 15561719]; H4C13 (BioGRID) [PMID 15561719]; H4C14 (BioGRID) [PMID 15561719]; H4C15 (BioGRID) [PMID 15561719]; H4C16 (BioGRID) [PMID 15561719]; H4C2 (BioGRID) [PMID 15561719]; H4C3 (BioGRID) [PMID 15561719]; H4C4 (BioGRID) [PMID 15561719]; H4C5 (BioGRID) [PMID 15561719]; H4C6 (BioGRID) [PMID 15561719]; H4C8 (BioGRID) [PMID 15561719]; H4C9 (BioGRID) [PMID 15561719]; HCFC1 (IntAct/BioGRID) [PMID 20211142]; HDAC3 (BioGRID) [PMID 15561719]; HINFP (BioGRID) [PMID 17577209]; HOXA1 (IntAct/BioGRID) [PMID 32296183]; KRT27 (IntAct/BioGRID) [PMID 32296183]; KRT31 (IntAct/BioGRID) [PMID 25416956, 32296183]; KRT34 (IntAct/BioGRID) [PMID 32296183]; KRT40 (IntAct/BioGRID) [PMID 25416956]; KRTAP1-3 (IntAct/BioGRID) [PMID 32296183]; KRTAP10-3 (BioGRID) [PMID 25416956]; KRTAP10-8 (IntAct/BioGRID) [PMID 25416956, 32296183]; KRTAP17-1 (IntAct/BioGRID) [PMID 32296183]; KRTAP4-12 (IntAct/BioGRID/HPRD) [PMID 16189514].
THAP7 interacts with LDOC1 (IntAct/BioGRID) [PMID 32296183]; LNX1 (IntAct/BioGRID) [PMID 25416956]; LURAP1 (IntAct/BioGRID/HPRD) [PMID 16189514, 31515488]; LZTS2 (IntAct/BioGRID) [PMID 25416956, 32296183]; MAGOHB (IntAct/BioGRID) [PMID 32296183]; MAP1LC3B (IntAct/BioGRID) [PMID 21900206]; MCC (IntAct/BioGRID) [PMID 32296183]; MDFI (IntAct/BioGRID/HPRD) [PMID 16189514, 31515488]; MID2 (IntAct/BioGRID) [PMID 25416956, 32296183]; MTUS2 (IntAct/BioGRID) [PMID 25416956, 31515488, 32296183]; NBPF19 (BioGRID) [PMID 32296183]; NCOR1 (BioGRID) [PMID 15561719]; NEK7 (IntAct) [PMID 32814053]; NIP7 (BioGRID) [PMID 26186194]; NLE1 (IntAct/BioGRID) [PMID 26186194, 28514442, 33961781]; NOP2 (IntAct/BioGRID) [PMID 26186194, 28514442]; NOP56 (BioGRID) [PMID 26186194]; NOTCH2NLA (IntAct/BioGRID) [PMID 25416956, 31515488, 32296183]; NOTCH2NLC (IntAct) [PMID 32296183]; NTAQ1 (IntAct/BioGRID) [PMID 32296183]; PELI2 (BioGRID) [PMID 21988832]; PHC2 (IntAct/BioGRID) [PMID 25416956]; PHF19 (IntAct/BioGRID) [PMID 32296183]; PICK1 (IntAct/BioGRID) [PMID 32296183]; PIN1 (IntAct/BioGRID) [PMID 25416956, 31515488].
THAP7 interacts with PNMA2 (IntAct/BioGRID) [PMID 32296183]; PPP3CC (IntAct/BioGRID) [PMID 21988832]; PRKN (BioGRID) [PMID 35256949]; PUM3 (IntAct/BioGRID) [PMID 26186194, 28514442]; RBM34 (BioGRID) [PMID 26186194]; RPL13 (BioGRID) [PMID 26186194]; RPL13A (BioGRID) [PMID 26186194]; RPL18A (IntAct/BioGRID) [PMID 26186194, 28514442]; RPL26 (BioGRID) [PMID 26186194]; RPL26L1 (IntAct/BioGRID) [PMID 26186194, 28514442, 33961781]; RPL32 (IntAct/BioGRID) [PMID 26186194, 28514442]; RPL7 (BioGRID) [PMID 26186194]; RPS27A (IntAct/BioGRID) [PMID 26186194, 28514442, 33961781]; RPS3A (BioGRID) [PMID 26186194]; SET (IntAct/BioGRID/HPRD) [PMID 16189514, 21988832, 25416956, 31515488, 32296183]; SMARCD1 (BioGRID) [PMID 33961781]; SMARCD3 (BioGRID) [PMID 33961781]; TAF1B (BioGRID) [PMID 15561719, 16195249]; TFIP11 (IntAct/BioGRID) [PMID 25416956, 31515488, 32296183]; THAP11 (IntAct/HPRD) [PMID 18585351]; TLE5 (IntAct/BioGRID) [PMID 32296183]; TPM3 (IntAct/BioGRID) [PMID 32296183]; TRAF1 (IntAct/BioGRID) [PMID 25416956, 32296183]; TRAF2 (IntAct/BioGRID/HPRD) [PMID 16189514, 25416956, 31515488, 32296183]; TRAF5 (IntAct/BioGRID) [PMID 32296183].
THAP7 interacts with TRIM26 (IntAct/BioGRID) [PMID 26186194, 28514442]; ZDHHC17 (IntAct/BioGRID) [PMID 24705354]; ZNF512 (BioGRID) [PMID 26186194]; ZRANB1 (IntAct/BioGRID) [PMID 32296183].